Mouse 18 Pax6
Mus musculus, Enrichr library Allen Brain Atlas 10x scRNA 2021

Set type: marker genes of a cell type
Resource: https://portal.brain-map.org/

Up-regulated or higher (23):
Asph, Fam110b, Manea, Pip5k1b, Epb41l4b, Eepd1, Fut8, Chrna7, Enox2, Tmod3, Homer2, Sncaip, Rnf180, Tspan12, Agpat4, Zhx3, Tbl1x, Mir670hg, Crtac1, Chd6, Smarca1, Chn2, A330102I10Rik

Down-regulated or lower (31):
Grm7, Kcnma1, Bmerb1, Runx1t1, Cx3cl1, Epha5, Ppp2r2b, Thrb, Vsnl1, Mbnl2, Agbl4, Brinp1, Gabra1, Pcdh10, Marchf1, Gria3, Samd12, Opcml, Kcnb2, Mmd, Osbpl6, Grid1, Caln1, Unc80, Cap2,
Dgki, Chn1, Tspan13, Dmd, Cdr1os, Pde4b
